PYM50028
Homo sapiens, DGIdb

Targets (4):
- GFRA1 (GDNF family receptor alpha 1): TdgClinicalTrial
- NGFR (nerve growth factor receptor): TdgClinicalTrial
- NTRK1 (neurotrophic receptor tyrosine kinase 1): TdgClinicalTrial
- NTRK2 (neurotrophic receptor tyrosine kinase 2): TdgClinicalTrial
